GO term: metanephric mesenchyme morphogenesis
Species: Bos taurus
Database: Gene Ontology annotations
Description: The process in which the anatomical structures of a metanephric mesenchymal tissue are generated and organized. Metanephric mesenchyme is the tissue made up of loosely connected mesenchymal cells in the metanephros.
Identifier: GO:0072133
Parent terms: is a kidney mesenchyme morphogenesis; part of metanephric mesenchyme development
Child terms with annotated genes: metanephric cap morphogenesis (1)
Aspect: biological process
Evidence codes: IEA electronic annotation

Genes annotated directly (2):
- BMP7 (bone morphogenetic protein 7): involved in, IEA
- OSR1 (odd-skipped related transcription factor 1): involved in, IEA
